Organism: Escherichia coli K-12 MG1655
Source: iModulonDB, dataset precise815
Method: independent component analysis of an RNA expression compendium
Expression variance explained: 0.11%

Member genes:
- nagB (b0678): glucosamine-6-phosphate deaminase [Nucleotide transport and metabolism]
- intR (b1345): Rac prophage; putative integrase [Replication, recombination and repair]
- rcbA (b1347): Rac prophage; double-strand break reduction protein [Translation, ribosomal structure and biogenesis]
- recT (b1349): Rac prophage; recombinase, DNA renaturation [Replication, recombination and repair]
- recE (b1350): Rac prophage; exonuclease VIII, ds DNA exonuclease, 5' --> 3' specific [Replication, recombination and repair]
- racR (b1356): Rac prophage; DNA-binding transcriptional repressor RacR [Transcription]
- ydaS (b1357): Rac prophage; toxin YdaS [Function unknown]
- ydaT (b1358): Rac prophage; protein YdaT [Function unknown]
- ydaU (b1359): Rac prophage; DUF1376 domain-containing protein YdaU [Function unknown]
- ydaW (b1361): Rac prophage; putative uncharacterized protein YdaW [Transcription]
- trkG (b1363): Rac prophage; K(+) transporter TrkG [Inorganic ion transport and metabolism]
- lomR (b4570): Rac prophage; protein LomR_1 [Cell wall/membrane/envelope biogenesis]
- ugd (b2028): UDP-glucose 6-dehydrogenase [Cell wall/membrane/envelope biogenesis]
- sthA (b3962): soluble pyridine nucleotide transhydrogenase [Energy production and conversion]

iModulon: CCK-PGI Del iModulon
Category: Unknown
